Relations of Homo sapiens CNOT11 in MSigDB transcription factor motif sets, through Pathway Commons

CNOT11 has its expression controlled by ELF2; FOXA1; FOXN1; FOXO4.